# GGGGAGA

Organism: Homo sapiens
Source: miEAA, miRBase Seed family mature

microRNAs (1):
- hsa-miR-3175
